# insulin-like growth factor receptor signaling pathway

Organism: Homo sapiens
Source: Harmonizome dataset GO Biological Process Annotations 2023
Set type: biological process
Association: gene-biological process associations from curated gene annotations
Measurement: association by literature curation

The series of molecular signals generated as a consequence of the insulin-like growth factor receptor binding to one of its physiological ligands. (Gene Ontology, GO_0048009)

Genes (11):
AKT1, EIF2AK3, GHR, GIGYF1, GIGYF2, IGF1, IGF1R, IRS1, PIK3R1, PLCB1, TSC2

Link: http://amigo.geneontology.org/amigo/term/GO_0048009
